Organism: Mus musculus
Source: miEAA, miRTarBase mature

microRNAs (8):
mmu-miR-3089-5p, mmu-miR-709, mmu-miR-298-5p, mmu-miR-5135, mmu-miR-1195, mmu-miR-1896, mmu-miR-1199-5p, mmu-miR-665-3p

microRNA set: Hnrnpc
